# GOBP_POSITIVE_REGULATION_OF_PODOSOME_ASSEMBLY

Organism: Mus musculus
Source: MSigDB 2026.2.Mm, GO biological process

positive regulation of podosome assembly

Members (16):
- Arhgap35 (Rho GTPase activating protein 35)
- Arhgef5 (Rho guanine nucleotide exchange factor 5)
- Arpc2 (actin related protein 2/3 complex, subunit 2)
- Asap1 (ArfGAP with SH3 domain, ankyrin repeat and PH domain1)
- Csf2 (colony stimulating factor 2 (granulocyte-macrophage))
- Cttn (cortactin)
- Fscn1 (fascin actin-bundling protein 1)
- Il5 (interleukin 5)
- Lcp1 (lymphocyte cytosolic protein 1)
- Mapk8 (mitogen-activated protein kinase 8)
- Mapk9 (mitogen-activated protein kinase 9)
- Msn (moesin)
- Palld (palladin, cytoskeletal associated protein)
- Rhoa (ras homolog family member A)
- Src (src proto-oncogene, non-receptor tyrosine kinase)
- Tnf (tumor necrosis factor)

Exact source: GO:0071803
